microRNA set: Ahr
Species: Mus musculus
Database: miEAA, miRTarBase mature

microRNAs (2):
mmu-miR-124-3p mmu-miR-375-3p
